# MP_ABSENT_NK_T_CELLS

Organism: Mus musculus
Source: MSigDB 2026.2.Mm, Mammalian Phenotype Ontology

absence of the distinct lineage of T cells expressing natural killer cell markers and having T cell receptors characterized by the usage of a restricted repertoire of variable region gene segments

Members (6):
Kdelr1, Col7a1, Traj18, Tbx21, Lyst, Sh2d1a

Exact source: MP:0008041
